microRNA set: Srgap1
Species: Mus musculus
Database: miEAA, miRTarBase mature

microRNAs (2):
- mmu-miR-181a-5p
- mmu-miR-142a-5p
